# lipoprotein particle (GO:1990777)

Organism: Mus musculus
Source: miEAA, GO Annotations indirect mature

microRNAs (8):
- mmu-miR-106a-5p
- mmu-miR-135a-5p
- mmu-miR-15a-5p
- mmu-miR-16-5p
- mmu-miR-17-5p
- mmu-miR-200b-3p
- mmu-miR-20a-5p
- mmu-miR-541-5p
